Disease: developmental and epileptic encephalopathy 57
Species: Rattus norvegicus
Database: Alliance of Genome Resources disease annotations
Description: A developmental and epileptic encephalopathy characterized by onset in the first days or months of life of refractory multifocal seizures, global developmental delay with hypotonia, variably impaired intellectual development, and poor or absent language that has material basis in heterozygous mutation in the KCNT2 gene on chromosome 1q31.
Identifier: DOID:0080284
Synonyms: DEE57; early infantile epileptic encephalopathy 57; EIEE57; KCNT2-RELATED DISORDER
Parent terms: is a early infantile epileptic encephalopathy; is a autosomal dominant disease; is a developmental and epileptic encephalopathy
Evidence codes: IEA electronic annotation

Associated genes (1):
- Kcnt2 (potassium sodium-activated channel subfamily T member 2): implicated via orthology, IEA based on KCNT2 (Hsa)
